# inviable curved vegetative cell

Organism: Schizosaccharomyces pombe
Source: PomBase single-locus phenotype annotations

A cell morphology phenotype in which a vegetatively growing cell is inviable, and is curved along the long axis. In a curved cell, the long axis follows a smooth bend rather than a straight line.

Genes whose perturbation gives this phenotype (13):
- alp11 (tubulin-specific chaperone cofactor B): alp11-924 (partial_amino_acid_deletion, Not assayed or wild type, microscopy) PMID:10473641; alp11delta (deletion, microscopy) PMID:23697806
- alp4 (gamma tubulin complex GCP2 subunit Alp4): alp4-1891 (unknown, Not assayed or wild type, microscopy) PMID:11080156; alp4delta (deletion, microscopy) PMID:23697806
- alp5 (chromatin-remodeling complex subunit Arp4): alp5::ura4+ (disruption, Not assayed or wild type, microscopy) PMID:15483052
- alp6 (gamma tubulin complex GCP3 subunit Alp6): alp6-719 (unknown, Not assayed or wild type, microscopy) PMID:11080156
- cns1 (HSP chaperone complex subunit Cns1): cns1delta (deletion, microscopy) PMID:23697806
- cul4 (CLRC complex subunit, cullin 4): cul4delta (deletion, microscopy) PMID:23697806
- fcp1 (RNA polymerase II CTD phosphatase Fcp1): fcp1delta (deletion, microscopy) PMID:23697806
- med11 (mediator complex subunit Med11): med11delta (deletion, microscopy) PMID:23697806
- mzt1 (putative mitotic spindle organizing protein Mzt1): mzt1-T27W (amino_acid_mutation, Not assayed or wild type, microscopy) PMID:23885124; mzt1+ (wild_type, Knockdown, microscopy) PMID:24006493
- nda3 (beta-1 tubulin): ben1- (unknown, Not assayed or wild type, microscopy) PMID:6887245
- smn1 (SMN complex subunit Smn1/Gem1): smn1delta (deletion, microscopy) PMID:23697806
- snd2 (ENV10 family protein): snd2delta (deletion, microscopy) PMID:23697806
- sua5 (SUA5/yciO/yrdC family protein Sua5): sua5delta (deletion, microscopy) PMID:23697806

Further genes annotated to more specific terms (25):
- rsd1 (RNA-binding protein Rsd1)
- rsc7 (RSC complex subunit Rsc7)
- lsd2 (histone demethylase SWIRM2)
- prp4 (serine/threonine protein kinase Prp4)
- med9 (protein Med9)
- mtr10 (karyopherin Mtr10)
- srb7 (mediator complex subunit Med21)
- nup45 (FG-nucleoporin Nup45)
- med8 (RNA polymerase II mediator complex subunit Med8)
- gem8 (protein gem8)
- mcs2 (transcription factor TFIIH complex cyclin Mcs2)
- snf21 (RSC-type complex ATPase Snf21)
- srb6 (mediator complex subunit Med22)
- pmc4 (mediator complex subunit Med4)
- spf30 (splicing factor Spf30)
- tfg1 (transcription factor TFIIF complex alpha subunit Tfg1)
- gfh1 (gamma tubulin complex GCP4 subunit Gfh1)
- sfh1 (RSC complex subunit Sfh1)
- rpb3 (DNA-directed RNA polymerase II core subunit Rpb3)
- pch1 (P-TEFB-associated cyclin T Pch1)
- prp16 (ATP-dependent RNA helicase Prp16)
- med7 (mediator complex subunit Med7)
- asf1 (histone H3-H4 chaperone Asf1)
- rpb8 (DNA-directed RNA polymerase subunit Rpb8)
- rtp1 (RNA polymerase II nuclear import protein Rtp1)

Identifier: FYPO:0002113
Synonyms: curved inviable cell; inviable curved cell; inviable curved cell during vegetative growth; lethal; curved vegetative cell
Parent terms: is a curved vegetative cell; is a inviable vegetative cell with abnormal cell morphology; is a inviable vegetative cell with abnormal cell shape
Child terms with annotated genes: inviable swollen curved vegetative cell (1); inviable curved vacuolated vegetative cell (1); inviable curved septated vegetative cell (10); inviable curved elongated vegetative cell (22)
